Gene set: atp-gated ion channel activity
Species: Homo sapiens
Database: Harmonizome dataset GO Molecular Function Annotations 2015
Description: Catalysis of the transmembrane transfer of an ion by a channel that opens when ATP has been bound by the channel complex or one of its constituent parts. (Gene Ontology, GO_0035381)
Link: http://amigo.geneontology.org/amigo/term/GO:0035381
Set type: molecular function

Genes (7):
- P2RX1 (purinergic receptor P2X 1)
- P2RX2 (purinergic receptor P2X 2)
- P2RX3 (purinergic receptor P2X 3)
- P2RX4 (purinergic receptor P2X 4)
- P2RX5 (purinergic receptor P2X 5)
- P2RX6 (purinergic receptor P2X 6)
- P2RX7 (purinergic receptor P2X 7)
